Disease: immunodeficiency 86
Species: Rattus norvegicus
Database: Rat Genome Database disease ontology annotations
Description: A T cell deficiency that is characterized by susceptibility to mycobacterial disease after exposure to BCG vaccine and that has material basis in homozygous mutation in the SPPL2A gene on chromosome 15q21.
Identifier: DOID:0061056
Synonyms: IMD86; immunodeficiency 86, mycobacteriosis
Parent terms: is a autosomal recessive disease; is a T cell deficiency; is a Mycobacterium Infections
Evidence codes: ISO sequence orthology

Genes annotated directly (1):
- Sppl2a (signal peptide peptidase-like 2A): ISO from ClinVar; ISO from OMIM
